GO term: ascospore wall
Species: Candida albicans SC5314
Database: Gene Ontology annotations
Description: The specialized cell wall of the ascospore (spore), which is the product of meiotic division. Examples of this component are found in Fungi.
Identifier: GO:0005619
Parent terms: is a fungal-type cell wall; is a spore wall
Child terms with annotated genes: inner layer of spore wall (1)
Aspect: cellular component
Evidence codes: IBA biological aspect of ancestor; IEA electronic annotation

Genes annotated directly (2):
- CAALFM_C113290WA (uncharacterized protein): located in, IEA
- CAALFM_CR08380CA (uncharacterized protein): is active in, IBA

Further genes annotated to more specific terms (1):
ROM2
